Organism: Aspergillus nidulans FGSC A4
Source: Gene Ontology annotations
Aspect: biological process
Evidence codes: IBA biological aspect of ancestor

Genes annotated directly (1):
- ANIA_06530 (lysophospholipid acyltransferase): involved in, IBA

Further genes annotated to more specific terms (60):
ANIA_00392, ANIA_02529, ANIA_06761, ANIA_10278, ANIA_02124, ANIA_06765, mfp, ANIA_06699, ANIA_00925, ANIA_10764, ANIA_09162, ANIA_02762, ANIA_07314, pxa1, ANIA_05287, ANIA_03841, ANIA_06752, ANIA_01921, ANIA_08053, ANIA_01671, echA, ANIA_08280, ANIA_05852, swtcG, ANIA_04009,
ANIA_06051, ANIA_06394, ANIA_02577, ANIA_01014, ANIA_00824, ANIA_01292, ANIA_05698, ANIA_02896, sidH, ANIA_05646, ANIA_00370, ANIA_01699, ANIA_01078, ANIA_09041, ANIA_05878, AN1769, ANIA_02688, ANIA_07745, ANIA_02264, ANIA_10214, ANIA_06767, ANIA_07320, qutG, ANIA_11023, kat1,
ANIA_08288, ANIA_03880, ANIA_01548, ANIA_09128, ANIA_05270, ANIA_10834, ANIA_02716, ANIA_10512, apdG, ANIA_10841

GO term: lipid modification
The covalent alteration of one or more fatty acids in a lipid, resulting in a change in the properties of the lipid.
Identifier: GO:0030258
Parent terms: is a lipid metabolic process
Child terms with annotated genes: lipid oxidation (46); phospholipid dephosphorylation (14)
